# CAMK4 (calcium/calmodulin dependent protein kinase IV)

Organism: Homo sapiens
Source: PTMsigDB
Category: kinase substrate sites from in vitro kinase-to-phosphosite screens

Substrates and sites (42):
- AMPD2 (adenosine monophosphate deaminase 2): S109
- ATF2 (activating transcription factor 2): S62
- CAMK4 (calcium/calmodulin dependent protein kinase IV): S356; S360
- CAPNS1 (calpain small subunit 1): S88
- CCDC6 (coiled-coil domain containing 6): S323
- CDC42EP1 (CDC42 effector protein 1): S192
- CDCA3 (cell division cycle associated 3): S94
- CRIP2 (cysteine rich protein 2): S115
- CTTN (cortactin): S282
- EIF4G1 (eukaryotic translation initiation factor 4 gamma 1): S1151
- EPS8L2 (EPS8 signaling adaptor L2): S709
- GAB1 (GRB2 associated binding protein 1): S547
- GOLGA4 (golgin A4): S41
- GTF2F1 (general transcription factor IIF subunit 1): T156
- H1-4 (H1.4 linker histone, cluster member): S55
- HNRNPK (heterogeneous nuclear ribonucleoprotein K): S393
- HSPA8 (heat shock protein family A (Hsp70) member 8): S85
- JPT1 (Jupiter microtubule associated homolog 1): S42
- KSR1 (kinase suppressor of ras 1): S269
- LASP1 (LIM and SH3 protein 1): S61
- LATS1 (large tumor suppressor kinase 1): S464
- LMO7 (LIM domain 7): S370; S372
- LRRFIP2 (LRR binding FLII interacting protein 2): S18
- LUZP1 (leucine zipper protein 1): S878
- MACF1 (microtubule actin crosslinking factor 1): S2364
- MYLK2 (myosin light chain kinase 2): S143; S149; S151
- NHERF1 (NHERF family PDZ scaffold protein 1): S290
- OFD1 (OFD1 centriole and centriolar satellite protein): S859
- PARG (poly(ADP-ribose) glycohydrolase): S178
- PPP1R12A (protein phosphatase 1 regulatory subunit 12A): S936
- PPP2R5A (protein phosphatase 2 regulatory subunit B'alpha): S472
- PRDX2 (peroxiredoxin 2): S112
- PUF60 (poly(U) binding splicing factor 60): S461
- RBM14 (RNA binding motif protein 14): S618; S623
- RBMX (RNA binding motif protein X-linked): S317
- RDX (radixin): S533
- RIF1 (replication timing regulatory factor 1): S1688
- RPRD2 (regulation of nuclear pre-mRNA domain containing 2): S1031
- SNX6 (sorting nexin 6): S316
- SRRM2 (serine/arginine repetitive matrix 2): S1539
- VHL (von Hippel-Lindau tumor suppressor): S15; S19
- XRCC6 (X-ray repair cross complementing 6): S6
